# Bone necrosis

Organism: Homo sapiens
Source: DisGeNET, all sources
Class: Pathologic Function

Score 0.3 or more (1):
- MMP2 (matrix metallopeptidase 2)

Score 0.1 to 0.3 (4):
- ZFHX3 (zinc finger homeobox 3)
- BACH1 (BTB domain and CNC homolog 1)
- CYP2C8 (cytochrome P450 family 2 subfamily C member 8)
- GRIK1 (glutamate ionotropic receptor kainate type subunit 1)

Score below 0.1, mostly text-mined (18):
NOS3, CREBBP, SERPINE1, ABCB1, ANXA2, BMP6, CTNNB1, F5, HIF1A, IL17A, MTHFR, PON1, PPARG, SREBF1, TFPI, TP53, KL, IL23R

UMLS: C0029445
